Fibrodysplasia ossificans progressiva
Homo sapiens, Enrichr library Rare Diseases AutoRIF Gene Lists

Set type: genes associated with a disease
Resource: https://amp.pharm.mssm.edu/geneshot/

Genes (166):
CKM, UBC, BCR, KL, SOX9, BMP1, MX1, NODAL, PARVA, AIDA, RUNX2, USP6, ENPP2, TMEM119, GLA, HLA-B, RABEP1, TMEM176B, PIP, FES, ID1, NOG, BMPR2, SMURF1, STRAP,
SHH, DKK1, ANKH, CDK4, ZAN, MOS, DMD, EXT1, ACVRL1, CXCR4, FBN1, FLNA, ATM, REN, NMS, HJV, CXCR1, CRP, CD4, EXT2, NUCLEOLIN, UST, GAL, PAX7, POLE,
MKI67, PITX2, SOST, IHH, BMP7, NFKB1, BMPR1B, CD34, GDF2, HBA1, ARC, BMP4, WNT4, CHTOP, FOS, LRRK2, SMAD5, CHAT, SMAD4, HEY2, TLR3, BMP5, DMP1, SCD, MSX1,
ECSIT, POMC, HAMP, FGF2, SMAD2, PTGS2, COL1A1, MSN, GNAS, TNF, SMAD7, AGA, PRKN, SMAD1, CD163, BAD, ZBTB7A, SRI, ITCH, IDE, PALM, MSC, GAST, COL2A1, HIF1A,
KIT, SP1, PTH, NFATC1, SPARC, CIC, TMPRSS6, SP7, INHA, TGFB2, BMP6, STS, HEY1, PAH, MDM2, MTOR, ACVR1C, TANK, CA2, CAST, ABR, KY, SCX, STRADA, IBSP,
MAK, GREM1, TGFB1, C2, ALK, MSX2, CDKN2A, SMAD6, CD99, LRP5, PTGS1, ID3, FAU, TEK, RHOA, CD1A, NUMB, MMP1, MMP10, MYOD1, GPI, S100A4, SELL, FAP, TLR4,
SATB2, C7, BMP2, LIG4, FGFR3, MAL, SMS, FOXC2, C3, C5, ACVR1, HP, FKBP1A, MARS1, FMR1, BMPR1A
